Organism: Homo sapiens
Source: miEAA, miRPathDB Reactome mature

microRNAs (6):
hsa-miR-378a-3p hsa-miR-222-3p hsa-miR-193b-3p hsa-miR-550a-3p hsa-miR-16-5p hsa-miR-200c-5p

microRNA set: Loss of Nlp from mitotic centrosomes
